prothoracic pretarsus
Drosophila melanogaster, Alliance of Genome Resources curated wild-type expression

Any pretarsus (FBbt:00004653) that is part of some prothoracic segment (FBbt:00000017).

Identifier: FBbt:00004675
Parent terms: is a pretarsus; part of prothoracic segment

Genes expressed here (1):
- Gr8a (Gustatory receptor 8a): (adult stage, in situ reporter) PMID:36691619
